Organism: Homo sapiens
Source: Enrichr library Rummagene signatures
Set type: gene sets mined from supplementary tables of open-access papers
Resource: https://rummagene.com/

Labelled down (156):
ADAM10, ADAM17, APAF1, APBB1, APH1A, APOE, APP, ATF6, ATP2A1, ATP2A2, ATP2A3, ATP5F1A, ATP5F1B, ATP5F1C, ATP5F1D, ATP5F1E, ATP5F1EP2, ATP5MC1, ATP5MC2, ATP5MC3, ATP5PB, ATP5PD, ATP5PF, ATP5PO, BACE1,
BACE2, BAD, BID, CACNA1C, CACNA1D, CACNA1F, CACNA1S, CALM3, CALML3, CALML5, CAPN1, CAPN2, CASP3, CASP7, CASP8, CASP9, CDK5, CDK5R1, CHP2, COX4I1, COX4I2, COX5A, COX5B, COX6A1, COX6A2,
COX6B1, COX6B2, COX6C, COX7A1, COX7A2, COX7A2L, COX7A2P2, COX7B, COX7B2, COX7C, COX8A, COX8C, COXFA4, COXFA4L2, CYC1, CYCS, EIF2AK3, ERN1, FADD, FAS, GNAQ, GRIN1, GRIN2A, GRIN2B, GRIN2C,
GRIN2D, GSK3B, HSD17B10, IDE, IL1B, ITPR1, ITPR2, ITPR3, LPL, LRP1, MAPK1, MAPK3, MME, MT-ATP6, MT-CO1, MT-CO2, MT-CO3, NAE1, NCSTN, NDUFA1, NDUFA10, NDUFA11, NDUFA12, NDUFA13, NDUFA2,
NDUFA3, NDUFA5, NDUFA6, NDUFA7, NDUFA8, NDUFA9, NDUFAB1, NDUFB1, NDUFB10, NDUFB11, NDUFB2, NDUFB3, NDUFB4, NDUFB5, NDUFB6, NDUFB7, NDUFB8, NDUFB9, NDUFC1, NDUFS1, NDUFS2, NDUFS3, NDUFS4, NDUFS6, NDUFS7,
NDUFV1, NDUFV2, NDUFV3, NOS1, PLCB1, PLCB2, PLCB3, PLCB4, PPP3CA, PPP3CB, PPP3R1, PPP3R2, PSEN1, PSEN2, PSENEN, RYR3, SDHA, SDHB, SDHC, SDHD, SNCA, TNF, TNFRSF1A, UQCR10, UQCR11,
UQCRB, UQCRC1, UQCRC2, UQCRFS1, UQCRFS1P1, UQCRQ

Set: PMC4496176-oncotarget-06-8687-s002.xls-breast down-regulated-Unnamed 117
Study: PMC4496176
